PMC6476484 F1
Homo sapiens, Enrichr library PFOCR Pathways 2023

Study: PMC6476484
Set type: genes read from a pathway figure of a published paper
Resource: https://pfocr.wikipathways.org/

Genes (11):
MMP2, GM13304, CCL21B, CCL21A, CCL21D, CXCL1, MMP9, CXCL2, CCL21, GM10591, IL32
